positive regulation of mitotic spindle elongation
Gallus gallus, Gene Ontology annotations

Any process that activates or increases the frequency, rate or extent of mitotic spindle elongation.

Identifier: GO:1902846
Synonyms: positive regulation of spindle elongation during mitosis; up regulation of mitotic spindle elongation; up regulation of spindle elongation during mitosis; up-regulation of mitotic spindle elongation; up-regulation of spindle elongation during mitosis; upregulation of mitotic spindle elongation
Parent terms: is a regulation of mitotic spindle elongation; is a positive regulation of mitotic sister chromatid segregation
Regulates: positively regulates mitotic spindle elongation
Aspect: biological process
Evidence codes: IEA electronic annotation

Genes annotated directly (1):
- NUMA1 (nuclear mitotic apparatus protein 1): involved in, IEA
